Gene set: eye degenerative disease
Species: Homo sapiens
Database: Harmonizome dataset DISEASES Text-mining Gene-Disease Association Evidence Scores
Set type: disease
Association: gene-disease associations from automated text-mining of biomedical literature
Measurement: association by text-mining

Genes (75):
PRPH2 GUCA1A GUCY2D ZNF644 BLID PITPNA COL2A1 EARS2 PRG2 VEGFA CYP4V2 UNC119 FZD4 COX5A NRN1 RIMS1 SLC30A2 NDP LUM CTNND2 TIMP3 COL9A2 PTGFR RB1 ABCA4
RING1 GCNT2 ESCO2 IKBKG AIPL1 LOXL2 LIFR COL11A1 EFEMP1 ERG KCNJ13 ARRB2 RCVRN HLA-DPB1 ESD TPT1 PAFAH1B1 PLIN2 IHH HPX RARB PER3 ATF3 HLA-DQB1 EPHA2
TES RBP3 CD99 AREG DCN HLA-DQB3 LRP5 DPT PAX6 FLNA SAG PER2 NPR1 GUCY2C COL18A1 BMP2 PER1 PROM1 TNFSF13B GPX5 GPX4 GPX1 CAT KRT14 ENO2
